# Golgi medial cisterna

Organism: Macaca mulatta
Source: Gene Ontology annotations
Aspect: cellular component
Evidence codes: IBA biological aspect of ancestor; IEA electronic annotation

The middle Golgi cisterna (or cisternae).

Genes annotated directly (2):
- GOSR1 (golgi SNAP receptor complex member 1): is active in, IBA
- HID1 (HID1 domain containing): is active in, IBA | located in, IEA

Genes annotated directly: located in, IEA (5):
YIPF2 TMEM59 YIPF6 MAN2A1 B3GALT6

Further genes annotated to more specific terms (1):
ST3GAL1

Identifier: GO:0005797
Synonyms: Golgi apparatus medial cisterna
Parent terms: is a Golgi cisterna
Child terms with annotated genes: Golgi medial cisterna membrane (1)
